# trophectodermal cell proliferation (GO:0001834)

Organism: Mus musculus
Source: miEAA, GO Annotations indirect mature

microRNAs (19):
mmu-miR-1197-3p, mmu-miR-124-5p, mmu-miR-1264-3p, mmu-miR-136-5p, mmu-miR-139-5p, mmu-miR-15a-5p, mmu-miR-17-5p, mmu-miR-181a-5p, mmu-miR-1905, mmu-miR-1936, mmu-miR-34b-3p, mmu-miR-3968, mmu-miR-466q, mmu-miR-484, mmu-miR-490-3p, mmu-miR-501-5p, mmu-miR-5126, mmu-miR-541-5p, mmu-miR-667-3p
